# Intestinal Stem cell:Intestinal Crypt

Organism: Homo sapiens
Source: Enrichr library CellMarker Augmented 2021
Set type: marker genes of a cell type
Resource: http://biocc.hrbmu.edu.cn/CellMarker/

Genes (103):
ABCC3 ADGRF4 AGR2 AHNAK2 AHR ALCAM ANXA1 ANXA2 ANXA8 ARHGEF5 ARSJ ATP8B1 B3GNT3 BACE2 BDKRB2 BTC C19orf33 CA12 CD24 CD44 CD9 CDCP1 CEACAM6 CELSR1 CLCA2
CLDN1 CLDN23 COL17A1 CXCL1 EDN1 EHF EMP1 F3 FGFBP1 GALNT3 GJB2 GJB3 GPR39 GPRC5A HIF1A IGFBP3 IL13RA1 ITGA2 ITGA3 ITGB6 ITPRIPL2 KLF5 KPNA7 KRT15 KRT16
KRT17 KRT19 KRT4 KRT6A KRT7 KRT80 KRT87P LAMB3 LAMC2 LCN2 LGALS3 MISP MLPH MUC1 MYO1E MYOF NT5E OSMR PADI1 PERP PLAU PLEK2 PLK2 PRSS22 RIN2
RND3 S100A10 S100A11 S100A14 S100A16 S100A2 S100A6 SCEL SCNN1A SDC1 SDC4 SEMA3C SERPINB3 SERPINB5 SERPINB7 SERPINB8 SFN SGMS2 SH2D4A SLPI TACSTD2 TGFA TGFBI THBS1 TM4SF1
TRIM29 TSPAN1 TWF1
